Organism: Xenopus laevis
Source: Gene Ontology annotations
Aspect: biological process
Evidence codes: IEA electronic annotation

Genes annotated directly (1):
- abcb11.2.S (ATP binding cassette subfamily B member 11, gene 2 S homeolog): acts upstream of or within, IEA

GO term: canalicular bile acid transport
Enables the transfer of bile acid from one side of a hepatocyte plasma membrane into a bile canaliculus. Bile canaliculi are the thin tubes formed by hepatocyte membranes. Bile acids are any of a group of steroid carboxylic acids occurring in bile, where they are present as the sodium salts of their amides with glycine or taurine.
Identifier: GO:0015722
Parent terms: is a bile acid and bile salt transport; is a secretion
